Gene list: Abnormal Embryo Size MP:0001697
Species: Mus musculus
Database: Enrichr library MGI Mammalian Phenotype Level 4 2024
Set type: genes associated with a phenotype
Resource: http://www.informatics.jax.org/

Genes (299):
Abca1, Ace, Actr5, Acvr2a, Adamts9, Adar, Aimp1, Alg10, Alg6, Alg8, Amt, Anapc15, Ankmy2, Ap2b1, Apc, Aph1a, Arf4, Arhgap31, Arhgef12, Arid3a, Arih2, Asb2, Asf1a, Atg7, Axin2,
B3galnt2, B4galt5, Bcl7a, Bcl9, Bcl9l, Bltp1, Bmi1, Bmp4, Borcs5, Brd2, C20ORF144, C2cd3, Cacna1s, Calu, Cars2, Casc3, Cbx4, Ccnq, Cct5, Cdan1, Cdk17, Cdk20, Cdk4, Cdk8, Celf1,
Cep83, Cgn, Chd1, Chmp7, Chp1, Chrnb1, Chtf18, Ckap4, Ckap5, Clcc1, Clec16a, Cnbp, Coa5, Coq6, Cox6b1, Cox7c, Crispld2, Csk, Cul5, Dapk3, Dbn1, Ddx39a, Dhx29, Diaph3, Dis3l2,
Dnmt3a, Dpf2, Dst, Dync2i1, Dzip1l, E2f3, Egr1, Eif4enif1, Eif4h, Elavl1, Eprs1, Erf, Exoc3l2, Eya4, Trf, Fadd, Fgd1, Fgf15, Fgf3, Fgf9, Fgfr1, Flii, Flywch1, Fus, Fzr1,
Gata2, Get1, Ggnbp2, Gjb3, Gjc1, Glmn, Gmps, Gna13, Gnb1l, Gnpda1, Golga7, Gpaa1, Gys1, Ppox, Hibch, Hmg20a, Hmgn2, Hnrnpab, Cpd, Hsd17b4, Hsf1, Hyls1, Ifi204, Ift54, Ift88,
Ilk, Ino80d, Inpp5a, Inpp5e, Ints10, Ipo4, Ipo9, Ippk, Irx1, Itpr1, Junb, Jup, Kcnj13, Kctd15, Kif1b, Klb, Klf16, Krit1, L3mbtl3, Lama5, Lamtor4, Laptm4b, Lmbrd1, Lrp1, Lrrc8a,
Ly6e, Mapkap1, Mccc1, Mdh2, Med1, Med16, Med28, Memo1, Mfsd2a, Mmachc, Mrap, Mrpl58, Mtf1, Mthfd2, Mvk, Myh8, Myo18a, Myo1h, Myrf, Nabp2, Nbea, Ndel1, Ndufb5, Ndufs2, Ndufs7,
Nobox, Nosip, Nr6a1, Nsmce1, Nsmce2, Nxn, Opa1, Orai1, Oser1, Papola, Pcgf1, Pcgf3, Pcsk5, Pdhb, Pex19, Pex6, Pfdn1, Pfdn5, Pgm1, Phgdh, Phip, Pibf1, Piezo1, Piezo2, Pigq,
Pik3c2a, Pkm, Plod2, Plod3, Polr3gl, Ppfia1, Ppp1r35, Pptc7, Pqbp1, Prdm1, Prdm12, Prkar1a, Prpf8, Prrc2c, Psmg1, Psph, Ptov1, Ptpn12, Rab2a, Rad9a, Ranbp1, Rbm45, Rbm48, Rexo1, Rmp64,
Rnf31, Rnf4, Rrp8, Rsf1, Rsu1, Rttn, S100a16, Sart3, Sass6, Scrib, Sec24b, Septin11, Sfr1, Shh, Shmt2, Rfc1, Slc25a1, Slc30a9, Slc35a3, Slc35b4, Slc35d1, Slc36a1, Slc7a7, Slk, Slmap,
Smarcad1, Snx3, Acat2, Sppl3, Sptlc1, Srd5a3, Srsf5, Srsf6, St14, Stxbp1, Sufu, Szt2, Tbc1d32, Tbx4, Tctn3, Tdo2, Tead1, Tedc1, Tm9sf2, Tmem100, Tmem131, Tmem132a, Tmem209, Tmem70, Tnnc1,
Trappc4, Trib1, Tuba1a, Tusc3, Ubap2l, Ube3b, Ubn2, Ubp1, Ubxn2a, Ubxn7, Uqcc3, Vps25, Vps37a, Vps4a, Wdr59, Wnt3, Xpot, Zc3h13, Zfp148, Zfp462, Zfp503, Zfp609, Zfp91, Zwilch
